# PMC5879948-97320630014068.nxml--CDK5 CDK5

Organism: Homo sapiens
Source: Enrichr library Rummagene kinases
Set type: gene sets mined from supplementary tables of open-access papers
Resource: https://rummagene.com/

Genes (10):
APP, CABLES1, FYN, KLK6, PARK7, PRKN, SIAH2, SLC6A3, SNCAIP, UBB

Study: PMC5879948
